# hsa-miR-6765-3p

Organism: Homo sapiens
Source: DIANA-TarBase v9

Targets supported by HITS-CLIP (3):
ITGB8, TET2, TOGARAM1
